metaphase chromosome alignment
Canis lupus familiaris, Gene Ontology annotations

A chromosome localization process whereby chromosomes are positioned in a specific order and orientation at the metaphase plate (spindle equator), during chromosome segregation. This alignment ensures that each daughter cell will receive the correct number of chromosomes during cell division.

Identifier: GO:0051310
Parent terms: is a chromosome localization; part of nuclear chromosome segregation
Child terms with annotated genes: mitotic metaphase chromosome alignment (41); attachment of spindle microtubules to kinetochore (20); meiotic metaphase chromosome alignment (2)
Aspect: biological process
Evidence codes: IBA biological aspect of ancestor; IEA electronic annotation

Genes annotated directly (3):
- CENPF (centromere protein F): involved in, IBA; IEA
- CENPQ (centromere protein Q): involved in, IBA; IEA
- INCENP (inner centromere protein): involved in, IBA; IEA

Genes annotated directly: involved in, IEA (11):
CENPE, GEM, KIF22, KIF2B, KIF2C, MAP1S, MEIOC, SACK1D, SKA3, SPICE1, TRAPPC12

Further genes annotated to more specific terms (48):
A0A8I3MVX6 A0A8I3NMS6 A0A8I3PB01 A0A8I3PE27 ABRAXAS1 ABRAXAS2 ANKRD53 CCDC66 CCNB1 CDCA5 CDCA8 CENPA CENPC CEP57 CHAMP1 CHMP1A CHMP2A CHMP2B CHMP3 CHMP4A CHMP4C CHMP7 EML4 KIF14 KIF18A
KIFC1 KNL1 LOC100684931 LOC100687713 LOC487020 LOC612779 MAD1L1 NDC80 NUDC NUF2 NUP62 PIBF1 PSRC1 RAB11A RAB24 RRS1 SGO1 SPC25 SPDL1 TEX14 VPS4A ZNF207 ZW10
